Organism: Homo sapiens
Source: Enrichr library Azimuth 2023
Set type: marker genes of a cell type
Resource: https://azimuth.hubmapconsortium.org/

Genes (9):
- AL357507.1
- CCL21 (C-C motif chemokine ligand 21)
- LINC02147 (long independently transcribed non-coding RNA 2147)
- NRG3 (neuregulin 3)
- PPFIBP1 (PPFIB scaffold protein 1)
- PROX1 (prospero homeobox 1)
- RELN (reelin)
- STOX2 (storkhead box 2)
- TFPI (tissue factor pathway inhibitor)

Gene list: Adipose-L1-Lymphatic Endothelial
